Disease: Parkinson's disease 1
Species: Danio rerio
Database: Alliance of Genome Resources disease annotations
Description: A late onset Parkinson's disease that has material basis in mutation in the SNCA gene, which encodes alpha-synuclein, on chromosome 4q22.1.
Identifier: DOID:0060367
Synonyms: atypical Parkinson's disease; atypical Parkinson disease; autosomal dominant Parkinson's disease; autosomal dominant Parkinson's disease 1; autosomal dominant Parkinson's disease 1, Lewy body; autosomal dominant Parkinson disease
Parent terms: is a autosomal dominant disease; is a late onset Parkinson's disease
Evidence codes: IEA electronic annotation

Associated genes (2):
- faah2a (fatty acid amide hydrolase 2a): implicated via orthology, IEA based on CG7900 (Dme)
- faah2b (fatty acid amide hydrolase 2b): implicated via orthology, IEA based on CG7900 (Dme)
